# GO0005313 l glutamate transmembrane transporter activity

Organism: Homo sapiens
Source: miEAA, miRWalk GO mature

microRNAs (14):
hsa-miR-10a-5p, hsa-let-7f-5p, hsa-miR-186-5p, hsa-miR-16-5p, hsa-miR-26b-5p, hsa-miR-766-3p, hsa-miR-124-3p, hsa-miR-335-5p, hsa-miR-1-3p, hsa-miR-615-3p, hsa-miR-98-5p, hsa-let-7b-5p, hsa-miR-100-5p, hsa-miR-30c-5p
